Organism: Mus musculus
Source: MouseCyc, ConsensusPathDB

Genes (5):
Padi6 Padi3 Padi1 Padi2 Padi4

Pathway: protein citrullination
